Organism: Rattus norvegicus
Source: Gene Ontology annotations
Aspect: biological process
Evidence codes: IBA biological aspect of ancestor; IDA direct assay; IEA electronic annotation; ISO sequence orthology

Genes annotated directly (5):
- Ak9 (adenylate kinase 9): involved in, IBA
- Cad (carbamoyl-phosphate synthetase 2, aspartate transcarbamylase, and dihydroorotase): acts upstream of or within, ISO | involved in, IEA; ISO
- Cmpk1 (cytidine/uridine monophosphate kinase 1): acts upstream of or within, ISO | involved in, IDA PMID:3010881; IBA; ISO
- Dhodh (dihydroorotate dehydrogenase): involved in, ISO
- Umps (uridine monophosphate synthetase): involved in, ISO

GO term: UDP biosynthetic process
The chemical reactions and pathways resulting in the formation of UDP, uridine (5'-)diphosphate.
Identifier: GO:0006225
Synonyms: UDP anabolism; UDP biosynthesis; UDP formation; UDP synthesis
Parent terms: is a pyrimidine ribonucleoside diphosphate biosynthetic process; is a pyrimidine ribonucleotide biosynthetic process; is a UDP metabolic process
